# Mesenchymal cell, Testis

Organism: Homo sapiens
Source: CellMarker 2.0
Tissue: Testis
Condition: normal

Marker genes (3):
- IGF1 (insulin like growth factor 1): experiment (PMID 31978344)
- CSF1 (colony stimulating factor 1): experiment (PMID 31978344)
- CYP11A1 (cytochrome P450 family 11 subfamily A member 1): experiment (PMID 31928944, 31978344)

Cell Ontology: CL:0008019
Papers: The Dynamic Transcriptional Cell Atlas of Testis Development during Human Puberty. Cell stem cell 2020 (PMID 31928944) | Widespread transcriptional scanning in the testis modulates gene evolution rates. Cell 2020 (PMID 31978344)
